1-phosphatidyl-1D-myo-inositol 4,5-bisphosphate biosynthetic process
Xenopus tropicalis, Gene Ontology annotations

The chemical reactions and pathways resulting in the formation of 1-phosphatidyl-1D-myo-inositol 4,5-bisphosphate.

Identifier: GO:1902635
Synonyms: 1-phosphatidyl-1D-myo-inositol 4,5-bisphosphate anabolism; 1-phosphatidyl-1D-myo-inositol 4,5-bisphosphate biosynthesis; 1-phosphatidyl-1D-myo-inositol 4,5-bisphosphate formation; 1-phosphatidyl-1D-myo-inositol 4,5-bisphosphate synthesis; phosphatidylinositol-4,5-bisphosphate biosynthesis; PtdIns(4,5)P(2) biosynthesis
Parent terms: is a phosphatidylinositol phosphate biosynthetic process; is a 1-phosphatidyl-1D-myo-inositol 4,5-bisphosphate metabolic process
Aspect: biological process
Evidence codes: ISS sequence or structural similarity

Genes annotated directly (1):
- pip4k2c (phosphatidylinositol-5-phosphate 4-kinase, type II, gamma): acts upstream of or within, ISS
